Gene list: WP_22Q11_2_DISTAL_CNV
Species: Homo sapiens
Database: MSigDB 2026.2.Hs, WikiPathways
Description: 22q11 2 distal CNV
Exact source: WP5546

Members (140):
- AK8 (adenylate kinase 8)
- AQR (aquarius intron-binding spliceosomal factor)
- ARIH1 (ariadne RBR E3 ubiquitin protein ligase 1)
- ATF6 (activating transcription factor 6)
- BCR (BCR activator of RhoGEF and GTPase)
- BUD31 (BUD31 spliceosome associated protein)
- CABP1 (calcium binding protein 1)
- CALR (calreticulin)
- CAMK1 (calcium/calmodulin dependent protein kinase I)
- CAMK2A (calcium/calmodulin dependent protein kinase II alpha)
- CAMK4 (calcium/calmodulin dependent protein kinase IV)
- CANX (calnexin)
- CBL (Cbl proto-oncogene)
- CCDC116 (coiled-coil domain containing 116)
- CD79A (CD79a molecule)
- CD79B (CD79b molecule)
- CDC16 (cell division cycle 16)
- CDC5L (cell division cycle 5 like)
- CHEK1 (checkpoint kinase 1)
- CRNKL1 (crooked neck pre-mRNA splicing factor 1)
- CUL2 (cullin 2)
- CWC15 (CWC15 spliceosome associated protein)
- CWC22 (CWC22 spliceosome associated protein)
- DHX16 (DEAH-box helicase 16)
- DNAJB11 (DnaJ heat shock protein family (Hsp40) member B11)
- DNAJB13 (DnaJ heat shock protein family (Hsp40) member B13)
- DYDC1 (DPY30 domain containing 1)
- DYNLL1 (dynein light chain LC8-type 1)
- EFTUD2 (elongation factor Tu GTP binding domain containing 2)
- ELOB (elongin B)
- ELOC (elongin C)
- ERP29 (endoplasmic reticulum protein 29)
- FAU (FAU ubiquitin like and ribosomal protein S30 fusion)
- GGTLC2 (gamma-glutamyltransferase light chain 2)
- GNAZ (G protein subunit alpha z)
- HSP90B1 (heat shock protein 90 beta family member 1)
- HSPA5 (heat shock protein family A (Hsp70) member 5)
- HYOU1 (hypoxia up-regulated 1)
- IGLL1 (immunoglobulin lambda like polypeptide 1)
- IGLL5 (immunoglobulin lambda like polypeptide 5)
- IQUB (IQ motif and ubiquitin domain containing)
- LRP4 (LDL receptor related protein 4)
- MAPK1 (mitogen-activated protein kinase 1)
- MDM2 (MDM2 proto-oncogene)
- NEDD4 (NEDD4 E3 ubiquitin protein ligase)
- NME5 (NME/NM23 family member 5)
- PAK1 (p21 (RAC1) activated kinase 1)
- PAK2 (p21 (RAC1) activated kinase 2)
- PDIA2 (protein disulfide isomerase family A member 2)
- PDIA4 (protein disulfide isomerase family A member 4)
- PHF5A (PHD finger protein 5A)
- PLRG1 (pleiotropic regulator 1)
- PPIB (peptidylprolyl isomerase B)
- PPIE (peptidylprolyl isomerase E)
- PPIL1 (peptidylprolyl isomerase like 1)
- PPIL2 (peptidylprolyl isomerase like 2)
- PPIL4 (peptidylprolyl isomerase like 4)
- PPIL6 (peptidylprolyl isomerase like 6)
- PPM1F (protein phosphatase, Mg2+/Mn2+ dependent 1F)
- PRAME (PRAME nuclear receptor transcriptional regulator)
- PRKN (parkin RBR E3 ubiquitin protein ligase)
- PRPF8 (pre-mRNA processing factor 8)
- PTPA (protein phosphatase 2 phosphatase activator)
- RAB36 (RAB36, member RAS oncogene family)
- RACK1 (receptor for activated C kinase 1)
- RBM22 (RNA binding motif protein 22)
- RBX1 (ring-box 1)
- RILP (Rab interacting lysosomal protein)
- RNF113A (ring finger protein 113A)
- RNF19B (ring finger protein 19B)
- ROPN1L (rhophilin associated tail protein 1 like)
- RPS10 (ribosomal protein S10)
- RPS11 (ribosomal protein S11)
- RPS12 (ribosomal protein S12)
- RPS13 (ribosomal protein S13)
- RPS14 (ribosomal protein S14)
- RPS15 (ribosomal protein S15)
- RPS15A (ribosomal protein S15a)
- RPS16 (ribosomal protein S16)
- RPS17 (ribosomal protein S17)
- RPS18 (ribosomal protein S18)
- RPS19 (ribosomal protein S19)
- RPS2 (ribosomal protein S2)
- RPS20 (ribosomal protein S20)
- RPS21 (ribosomal protein S21)
- RPS23 (ribosomal protein S23)
- RPS24 (ribosomal protein S24)
- RPS26 (ribosomal protein S26)
- RPS27A (ribosomal protein S27a)
- RPS28 (ribosomal protein S28)
- RPS29 (ribosomal protein S29)
- RPS3 (ribosomal protein S3)
- RPS5 (ribosomal protein S5)
- RPS6 (ribosomal protein S6)
- RPS7 (ribosomal protein S7)
- RPS8 (ribosomal protein S8)
- RPS9 (ribosomal protein S9)
- RPSA (ribosomal protein SA)
- RSPH14 (radial spoke head 14 homolog)
- RSPH3 (radial spoke head 3)
- RSPH6A (radial spoke head 6 homolog A)
- RSPH9 (radial spoke head component 9)
- SDF2L1 (stromal cell derived factor 2 like 1)
- SF3A1 (splicing factor 3a subunit 1)
- SF3A2 (splicing factor 3a subunit 2)
- SF3A3 (splicing factor 3a subunit 3)
- SF3B1 (splicing factor 3b subunit 1)
- SF3B2 (splicing factor 3b subunit 2)
- SF3B3 (splicing factor 3b subunit 3)
- SF3B4 (splicing factor 3b subunit 4)
- SF3B5 (splicing factor 3b subunit 5)
- SNRNP200 (small nuclear ribonucleoprotein U5 subunit 200)
- SNRNP40 (small nuclear ribonucleoprotein U5 subunit 40)
- SNRPA1 (small nuclear ribonucleoprotein polypeptide A')
- SNRPB (small nuclear ribonucleoprotein polypeptides B and B1)
- SNRPB2 (small nuclear ribonucleoprotein polypeptide B2)
- SNRPD1 (small nuclear ribonucleoprotein D1 polypeptide)
- SNRPD2 (small nuclear ribonucleoprotein D2 polypeptide)
- SNRPD3 (small nuclear ribonucleoprotein D3 polypeptide)
- SNRPE (small nuclear ribonucleoprotein polypeptide E)
- SNRPF (small nuclear ribonucleoprotein polypeptide F)
- SNRPG (small nuclear ribonucleoprotein polypeptide G)
- SNW1 (SNW domain containing 1)
- SOX9 (SRY-box transcription factor 9)
- SRRM2 (serine/arginine repetitive matrix 2)
- TDRD3 (tudor domain containing 3)
- TOP3B (DNA topoisomerase III beta)
- TP53 (tumor protein p53)
- UBA1 (ubiquitin like modifier activating enzyme 1)
- UBA6 (ubiquitin like modifier activating enzyme 6)
- UBE2L3 (ubiquitin conjugating enzyme E2 L3)
- UBE3A (ubiquitin protein ligase E3A)
- UGGT1 (UDP-glucose glycoprotein glucosyltransferase 1)
- VPREB1 (V-set pre-B cell surrogate light chain 1)
- XAB2 (XPA binding protein 2)
- XBP1 (X-box binding protein 1)
- YDJC (YdjC chitooligosaccharide deacetylase homolog)
- YPEL1 (yippee like 1)
- ZNF280A (zinc finger protein 280A)
- ZNF280B (zinc finger protein 280B)
